# syndromic microphthalmia 1

Organism: Homo sapiens
Source: Rat Genome Database disease ontology annotations
Evidence codes: EXP inferred from experiment; IAGP association of genotype and phenotype

A syndromic microphthalmia characterized by unilateral or bilateral microphthalmia or anophthalmia and defects in the skeletal and genitourinary system that has material basis in mutation in the NAA10 gene on chromosome Xq28.

Genes annotated directly (2):
- BCOR (BCL6 corepressor): EXP from CTD; IAGP PMID:15004558
- NAA10 (N-alpha-acetyltransferase 10, NatA catalytic subunit): EXP from CTD; IAGP from ClinVar; IAGP from OMIM; 3 more

Identifier: DOID:0111799
Synonyms: ANOP1; anophthalmia - microphthalmia; Lenz dysmorphogenic syndrome; Lenz dysplasia; Lenz microphthalmia; Lenz microphthalmia syndrome
Parent terms: is a syndromic microphthalmia; is a Anophthalmia; is a X-Linked Intellectual Developmental Disorders
